FOXK1 (forkhead box K1)
Homo sapiens, ChEA3 tissue library, endocrine glands

Content: genes co-expressed with the factor in samples of this tissue

Co-expressed genes (300):
RPS6KC1, CSF1, NOTCH2, PCDH10, PTAR1, LPP, FRYL, SFT2D2, GNA13, KCNG3, AHR, ABCA1, KLHL11, FHIP2A, DSE, H1-4, PCNX1, ABHD2, LHFPL2, TNPO1, USP24, RLIM, PID1, MDFIC, WDR36,
RSPO3, RALGAPA1P1, QKI, ZNF460, PDE12, FNDC3B, SPIRE1, KIRREL1, PTBP3, H2AC21, PRKCA, ATR, JADE3, UBA6, FOSL2, UBE4A, INSYN2A, ZBTB10, MRPS30, ZNF805, ANKRD17, NUFIP2, CASTOR2, UHMK1, ARHGAP21,
MBNL1, FEM1B, PANK3, LPAR1, ZNF398, TXNDC16, REV3L, LIN7C, TAS2R18P, H2BC4, MKLN1, USP37, MAN1A1, SRPX, PTPDC1, NUP133, PALM2AKAP2, PDP1, VPS13A, ZNF800, ZXDA, EPHB4, CTDSPL2, COX6A1P2, TMPPE,
H3C15, H3C14, SMCHD1, EIF4A1, CELF1, NPAT, SLC39A14, MID1IP1, NEK7, PPP1R15B, HELZ2, CRKL, SOS2, UBXN7, DENND4C, VMA21, EMC1, ATP11C, RP11-680G24.4, CLIC4, TMPRSS15, TAF4B, CRYZP1, ARHGAP5, RP11-156P1.2,
DPYD, CLCN5, RBM15, RTTN, DIXDC1, MAK16, MAPK6P3, CTD-2017C7.3, CPD, CHD8, PCSK1, TYRO3P, SOCS4, TRPS1, ADAM17, URB1, MFAP3, RP11-950K24.2, ZNF484, MAP1B, XYLB, GAPVD1, PRKD3, H2BC12L, RP4-814D15.1,
HECA, KPNA6, AC018463.4, URB2, CHIC1, AGFG1, OSBPL8, VPS26C, LTN1, SLK, MOB1A, RP11-451F14.1, XPO4, AC004980.7, NEDD4, CBL, KCNE4, CHST3, DST, TMEM33, GNG12, ZMYM1, ATP2B1, FBXO32, SLC1A3,
PWWP2A, RRAGD, BNIP3P8, ENTPD7, H3C1, HNRNPA1P68, SHOX2, H4C16, ELK4, TRIM37, RNGTT, ZBTB11, SLC4A7, TPST1, STRIP2, H2BC17, ASPH, MMP16, CPED1, RP11-75A9.3, RP11-673D15.9, SGPP1, TBC1D16, NAMPTP1, RASSF8,
PRKDC, FAT1, ZNF385B, ZNF264, RIMBP3C, RP1-168P16.3, LNPEP, RP11-114M5.1, RBL1, FAM111B, DCP2, HIF1A, ESYT2, AC016831.6, EXOC8, MAN2A1, RP11-259G18.2, TRIO, H2AC4, PCDHGC4, AFG2B, RP11-322D14.1, BLTP3B, RP11-272L13.4, CLMP,
COLGALT1, NUP205, POLR3D, RP11-157K17.5, RP11-160A9.3, DDX18P1, CTD-2522E6.4, TOP3A, CHD1, HIPK2, IFRD1, PVR, ATP11B, TAF1D, PEG10, UBE3A, KIF1B, HACD2, NRIP1, RP11-225N10.3, HNRNPA1P29, DZIP1L, RP11-10L12.2, TFRC, H4C2,
RAB8B, RP11-192M23.1, SNX18P10, PAICSP1, MPHOSPH9, TRPC4, RIF1, ACSL4, HEATR1, BAG4, RP11-406H23.5, UHRF2, H2BP1, ZNF730, SEC24A, KCTD4, MORC4, FTH1P24, HASPIN, EEF2, RP11-20I23.1, GPR151, DOCK4, ANKIB1, RP11-390P2.2,
USP9X, C4orf46, ZNF644, ZNF695, H2AC11, SMLR1, RP1-224A6.8, LARP1B, GPATCH2L, AK3P3, PPP1R18, RYKP1, CLUH, KLC1, GPNMB, PTGER2, SNX30, LIN54, NBPF19, ZNF887P, RP11-556O9.4, H3C7, H4C8, PTGER4, YWHAG,
DYNC1H1, EDIL3, RP11-393I2.2, H2AC13, LCORL, ANKRD28, MAGEC2, C14orf132, ZNF451, AMD1, AGO3, RP11-475E11.2, SHC3, IPO7, TOPBP1, MTCO2P19, RPL31P58, HELLS, REST, NEU3, DIP2B, RBM27, CH17-39B16.2, NAMPT, ZBTB6
